# ventral pharyngeal sense organ

Organism: Drosophila melanogaster
Source: FlyBase phenotype annotations (phenotypic class, or the anatomical structure affected)

Paired compound sense organ of the labial segment in the larval head, located on the floor of the atrium, anterior to the opening of the salivary duct (Campos-Ortega and Hartenstein, 1997). It is composed of 4 sensilla (Campos-Ortega and Hartenstein, 1997). Sensory neurons travel via the labial nerve and innervate area 2 of the embryonic/larval subesophageal ganglion (Colomb et al., 2007). Neurons of the ventral pharyngeal sense organ and labial organ form a large cluster flanking the salivary duct (Campos-Ortega and Hartenstein, 1997).

Genes whose perturbation gives this phenotype (2):
- gt (giant): gt<YA82> PMID:2892760
- eya (eyes absent): eya<D1> (embryonic stage) PMID:9527880

Identifier: FBbt:00002719
Synonyms: hypophyse; hypophysis; labial sense organ; labial sensory organ; lbso; LiSO
Parent terms: is a external compound sense organ; is a embryonic/larval head sense organ; part of larval labial sensory complex
